Organism: Homo sapiens
Source: miEAA, miRTarBase mature

microRNAs (50):
- hsa-miR-548as-3p
- hsa-miR-574-5p
- hsa-miR-548at-3p
- hsa-miR-744-3p
- hsa-miR-497-3p
- hsa-miR-19b-2-5p
- hsa-miR-548t-3p
- hsa-miR-378a-5p
- hsa-miR-3140-3p
- hsa-miR-6790-3p
- hsa-miR-186-3p
- hsa-miR-6867-5p
- hsa-miR-4534
- hsa-miR-548ay-3p
- hsa-miR-380-3p
- hsa-miR-520g-3p
- hsa-miR-6778-3p
- hsa-miR-764
- hsa-miR-203b-3p
- hsa-miR-640
- hsa-miR-7158-3p
- hsa-miR-6514-5p
- hsa-miR-223-5p
- hsa-miR-759
- hsa-miR-3934-5p
- hsa-miR-6088
- hsa-miR-6885-3p
- hsa-miR-6821-3p
- hsa-miR-19a-5p
- hsa-miR-3163
- hsa-miR-4708-5p
- hsa-miR-513b-3p
- hsa-miR-19b-1-5p
- hsa-miR-4653-3p
- hsa-miR-1224-3p
- hsa-miR-26b-5p
- hsa-miR-129-5p
- hsa-miR-548ap-3p
- hsa-miR-548aa
- hsa-miR-143-3p
- hsa-miR-30c-5p
- hsa-miR-4770
- hsa-miR-4680-5p
- hsa-miR-8055
- hsa-miR-410-3p
- hsa-miR-150-5p
- hsa-miR-125a-3p
- hsa-let-7a-5p
- hsa-miR-8082
- hsa-miR-520h

microRNA set: SNX2
